# GO0045111 intermediate filament cytoskeleton

Organism: Homo sapiens
Source: miEAA, miRWalk GO mature

microRNAs (81):
hsa-miR-342-3p, hsa-miR-7-5p, hsa-miR-15a-5p, hsa-miR-181b-5p, hsa-miR-101-3p, hsa-miR-125b-5p, hsa-miR-199a-5p, hsa-miR-455-3p, hsa-miR-21-5p, hsa-miR-26b-5p, hsa-miR-199a-3p, hsa-miR-186-5p, hsa-miR-17-5p, hsa-miR-423-3p, hsa-miR-215-5p, hsa-miR-24-3p, hsa-miR-194-5p, hsa-miR-26a-5p, hsa-miR-1260b, hsa-miR-96-5p, hsa-miR-301a-3p, hsa-miR-218-5p, hsa-miR-193b-3p, hsa-miR-18a-3p, hsa-miR-32-5p,
hsa-miR-1-3p, hsa-miR-34a-5p, hsa-miR-1226-3p, hsa-miR-214-3p, hsa-miR-25-3p, hsa-miR-130b-3p, hsa-let-7f-5p, hsa-miR-155-5p, hsa-miR-320a-3p, hsa-miR-17-3p, hsa-miR-744-5p, hsa-let-7a-5p, hsa-miR-335-5p, hsa-miR-125a-3p, hsa-miR-122-5p, hsa-miR-92b-3p, hsa-miR-185-5p, hsa-miR-10a-5p, hsa-miR-484, hsa-miR-30c-5p, hsa-miR-3605-3p, hsa-miR-1296-5p, hsa-miR-22-5p, hsa-miR-374b-5p, hsa-miR-148b-3p,
hsa-miR-375-3p, hsa-miR-935, hsa-miR-30a-3p, hsa-miR-106b-5p, hsa-miR-9-5p, hsa-miR-93-5p, hsa-miR-92a-3p, hsa-miR-16-5p, hsa-miR-455-5p, hsa-miR-197-3p, hsa-miR-30a-5p, hsa-miR-324-5p, hsa-miR-98-5p, hsa-miR-877-3p, hsa-miR-148a-3p, hsa-miR-20a-5p, hsa-miR-128-3p, hsa-miR-151a-3p, hsa-let-7b-5p, hsa-miR-124-3p, hsa-miR-615-3p, hsa-miR-503-5p, hsa-miR-19b-3p, hsa-miR-1301-3p, hsa-miR-138-5p,
hsa-miR-339-5p, hsa-miR-1229-3p, hsa-miR-652-3p, hsa-miR-769-3p, hsa-miR-192-5p, hsa-miR-605-5p
